Organism: Homo sapiens
Source: miEAA, NPInter precursor

microRNAs (2):
- hsa-mir-320a
- hsa-mir-6807

microRNA set: SFT2D1
